Organism: Homo sapiens
Source: Rat Genome Database disease ontology annotations
Evidence codes: IAGP association of genotype and phenotype

Genes annotated directly (1):
- SQOR: IAGP from ClinVar; IAGP from OMIM

Disease: SULFIDE:QUINONE OXIDOREDUCTASE DEFICIENCY
This is a disease characterized by a variable phenotype ranging from no clinical symptoms (most patients) to episodes of encephalopathy and Leigh syndrome-like (see 256000) brain lesions, with acute symptoms triggered by infections and fasting.
Identifier: DOID:9008341
Synonyms: SQORD
Parent terms: is a inherited metabolic disorder
